Organism: Homo sapiens
Source: Human Reference Atlas ASCT+B tables
Organ: kidney
References: PMID:31249312, PMCID:PMC6597610; https://doi.org/10.1038/s41467-019-10861-2; https://doi.org/10.1172/jci.insight.133267; https://doi.org/10.1038/s41467-019-12872-5

Gene markers (3):
DNASE1L3, PLVAP, RAMP3

Protein markers (1):
PECAM1

Cell type: Peritubular Capillary Endothelial Cell, kidney
Located in: Endothelium (non glomerular)
